Organism: Mus musculus
Source: MSigDB 2026.2.Mm, GO molecular function

Members (406):
Pls1, Ablim1, Ermn, Wasf2, Bin1, Gbp2b, Tmod2, Vinac1, Nrap, Cdk5r1, Ccdc88a, Myh11, Myrip, Gjb6, Twf1, Actn2, Trpv4, Cacnb2, Coro6, Parvb, Mical2, Mical3, Coro1b, Nod2, Ssh3,
Eps8l3, Cnn1, Myh2, Nos3, Gas7, Fhdc1, Wasl, Uaca, Tmod3, Tmsb15b1, Ctnna3, Samd14, P4hb, Sptbn2, Lasp1, Diaph1, Clasp2, Fscn2, Epb41l1, Add2, Klhl2, Itgb1, Ssh1, Pxk, Vash2,
Pfn1, Myo1b, Ctnnal1, Crocc, Coro7, Cgn, Fmn1, Adcy8, Pdlim2, Tnni3, Homer2, Iqgap3, Aif1, Aqp2, Lsp1, Eps8l1, Afdn, Epb41l3, Egfr, Arpc3, Spef1, Lmod3, Vasp, Rusc1, Fhl3,
Impact, Map1b, Lima1, Capza2, Phactr2, Sptbn1, Actn3, Espnl, Tlnrd1, Myh15, Epb41l2, Myh4, Hip1, Actr2, Wdr1, Syne3, Diaph2, Cdk5r2, Gas2l2, Cfl2, Diaph3, Bloc1s6, Arpc2, Fscn1, Rcsd1,
Washc1, Plec, Vps16, Eps8, Snca, Tns1, Ctnna1, Cnn2, Epb41, Spire1, Lmod1, Sipa1l1, Mefv, Fxyd5, Mlph, Amotl2, Fgd4, Coro1a, Gas2l1, Tln1, Shtn1, Mtss2, Vill, Ttn, Myl4,
Actr3, Ang, Myh1, Pknox2, Tmem201, Myo5a, Abi3bp, Capza3, Wmp, Ajuba, Cyfip1, Abitram, Fmnl2, Tnnt3, Pls3, Myh8, Capzb, Dbnl, Wasf1, Flii, Myo9b, Was, Ldb3, Myo16, Phactr4,
Pfn2, Tagln3, Wipf2, Fscn3, Ipp, Pfn3, Myh7b, Tln2, Cobl, Arpc4, Mtss1, Xirp2, Map2, Fmnl3, Mrtfa, Smtn, Tmsb10, Tagln2, Tpm2, Ophn1, Pfn5, Xirp1, Cap2, Pdlim5, Hpca,
Spta1, Gmfb, Pawr, Capg, Sptb, Gas2l3, Tbc1d21, Hip1r, Tpm3, Vil1, Alkbh4, Klhl17, Vps18, Coro2a, Cotl1, Cap1, Gsn, Gas2, Aif1l, Iqgap2, Daam2, Limch1, Pdlim4, Utrn, Lrrc10,
Nebl, Gbp2, Rai14, Prkn, Maea, Phactr1, Emd, Fmn2, Mprip, Vash1, Ppp1r9b, Myo1e, Marcksl1, Dmtn, Synpo, Mrtfb, Macf1, Arpc5, Myh9, Flnc, Capza1, Myo1d, Fhod1, Ablim3, Hnrnpu,
Lrrk2, Slc6a4, Ssh2, Marcks, Pdlim3, Rdx, Adss1, Tprn, Limd2, Dyrk1a, Cxcr4, Tmod1, Cfl1, Panx1, Phactr3, Coro1c, Myo7a, Parvg, Myh7, Msrb1, Syne2, Map1s, Svil, Tnni2, Anxa8,
Kbtbd13, Whamm, Arc, Pdlim1, Myo19, Add1, Tmsb4x, Iqgap1, Phpt1, Nexn, Myh3, Cobll1, Sptbn4, Myo3a, Ang2, Twf2, Kptn, Syne1, Trpc5, Flnb, Myh14, Abi3, Inf2, Ang4, Dag1,
Myh13, Myh10, Shroom1, Ezr, Abra, Slc4a1, Camsap3, Kcnma1, Ang6, Trpm7, Shroom4, Ankrd35, Myoz2, Ptk2, Msn, Abl1, Flna, Myo18b, Hdgf, Myo9a, Cnn3, Actn4, Itprid2, Sptbn5, Myo18a,
Fhod3, Myo1a, Jmy, Coro2b, Myl2, Ang5, Mical1, Ccr5, Spata32, Cald1, Lmod2, Cttn, Pstpip2, Plekhh2, Ace, Gmfg, Ncald, Wipf3, Myo10, Misp, Parva, Evl, Nf2, Add3, Ceacam1,
Spire2, Ywhag, Efhd2, Anln, Myl3, Actn1, Myh6, Tnnc1, Arhgap27, Synpo2l, Pick1, Daam1, Tpm4, Tmsb15b2, Ehbp1l1, Triobp, Avil, Fmnl1, Shroom2, Scnn1a, Ywhah, Trpc6, Scin, Vcl, Lcp1,
Antxr1, Kif18a, Tpm1, Myo6, Tmod4, Eps8l2, Dbn1, Fermt2, Gc, Hcls1, Wasf3, Dstn, Sptan1, Ablim2, Ceacam2, Slc6a2, Espn, Pfn4, Fermt1, Myo1c, Synpo2, Pacrg, Gipc1, Tulp1, Msrb2,
Pstpip1, Pdlim7, Arpc1b, S100a4, Tnnc2, Tnnt2, Spata31, Plekhg3, Clmn, Cd2ap, Nos2, Dmd, Hook1, Gcsam, Ehbp1, Ankrd24, Map1a, Micall2, Ctnna2, Shroom3, Prkce, Wipf1, Pof1b, Ppp1r9a, Akap5,
Neb, Tmsb15a, Micall1, Eef2, Ppp1r42, Luzp1

Gene set: GOMF_ACTIN_BINDING
actin binding
Exact source: GO:0003779
